Organism: Aspergillus nidulans FGSC A4
Source: Gene Ontology annotations
Aspect: cellular component
Evidence codes: IEA electronic annotation

Genes annotated directly (1):
- ANIA_03691 (putative AAA family ATPase): is active in, IEA

GO term: medial cortex septin ring
A ring-shaped structure that forms at the medial cortex of a symmetrically dividing cell at the onset of cytokinesis; composed of members of the conserved family of filament forming proteins called septins as well as septin-associated proteins.
Identifier: GO:0036391
Parent terms: is a septin ring; is a cleavage apparatus septin structure; part of medial cortex
